Organism: Homo sapiens
Source: Probes & Drugs

Targets (4):
- DRD2 (dopamine receptor D2): antagonist; biochemical pActivity 7.49
- SLC6A4 (solute carrier family 6 member 4): inhibitor; biochemical pActivity 7.21
- HTR2A (5-hydroxytryptamine receptor 2A): antagonist; biochemical pActivity 9.3
- DRD1 (dopamine receptor D1): biochemical pActivity 7.6

Compound: ITI-007
